Organism: Homo sapiens
Source: Enrichr library PFOCR Pathways 2023
Set type: genes read from a pathway figure of a published paper
Resource: https://pfocr.wikipathways.org/

Genes (12):
- ATG7 (autophagy related 7)
- HIF1A (hypoxia inducible factor 1 subunit alpha)
- MEIS1 (Meis homeobox 1)
- MTOR (mechanistic target of rapamycin kinase)
- PDK2 (pyruvate dehydrogenase kinase 2)
- PDK4 (pyruvate dehydrogenase kinase 4)
- PML (PML nuclear body scaffold)
- PTEN (phosphatase and tensin homolog)
- TF (transferrin)
- TRF
- TSC1 (TSC complex subunit 1)
- TSC2 (TSC complex subunit 2)

Set: PMC8047423 F2
Study: PMC8047423
